Organism: Canis lupus familiaris
Source: Gene Ontology annotations
Aspect: biological process
Evidence codes: IBA biological aspect of ancestor; IEA electronic annotation; ISS sequence or structural similarity

Genes annotated directly (4):
- GAD2 (glutamate decarboxylase 2): involved in, IBA; IEA
- GAD1 (glutamate decarboxylase 1): involved in, ISS; IEA
- ABAT (4-aminobutyrate aminotransferase): involved in, IEA
- ALDH5A1 (aldehyde dehydrogenase 5 family member A1): involved in, IEA

GO term: GABA shunt
The chemical reactions and pathways resulting in the formation of succinate from L-glutamate via gamma-aminobutyrate (GABA), bypassing two steps of the TCA cycle. It operates through the sequential conversion of glutamate to GABA by glutamate decarboxylase, transamination of GABA to succinic semialdehyde by GABA transaminase, and oxidation of succinic semialdehyde to succinate by succinate semialdehyde dehydrogenase.
Identifier: GO:0006540
Synonyms: 4-aminobutyrate shunt; gamma aminobutyrate shunt; gamma-aminobutyrate shunt; glutamate decarboxylation to succinate
Parent terms: is a succinate metabolic process; is a glutamate metabolic process; is a proteinogenic amino acid metabolic process
